Organism: Rattus norvegicus
Source: Gene Ontology annotations
Aspect: biological process
Evidence codes: IEA electronic annotation; ISO sequence orthology; ISS sequence or structural similarity

Genes annotated directly (3):
- Faim2 (Fas apoptotic inhibitory molecule 2): involved in, ISS; IEA; ISO
- Mdk (midkine): involved in, IEA; ISO
- Ttbk2 (tau tubulin kinase 2): involved in, ISO

Further genes annotated to more specific terms (16):
Kndc1, Top2a, Ulk1, Serpine2, Cend1, Prox1, Atp2b2, Kif14, Ccdc134, Cbln1, Nrxn1, Nfix, Ophn1, Mtpn, Grid2, Wnt7a

GO term: cerebellar granular layer development
The process whose specific outcome is the progression of the cerebellar granule layer over time, from its formation to the mature structure. The granular layer is the innermost layer of the cerebellar cortex. This layer contains densely packed small neurons, mostly granule cells. Some Golgi cells are found at the outer border. Granule neurons send parallel fibers to the upper molecular layer, where they synapse with Purkinje cell dendrites. Mossy fibers from the pontine nuclei in the white matter synapse with granule cell axons, Golgi cell axons and unipolar brush interneuron axons at cerebellar glomeruli in the granule cell layer.
Identifier: GO:0021681
Parent terms: is a animal gross anatomical part developmental process; part of cerebellar cortex development
Child terms with annotated genes: cerebellar granular layer morphogenesis (15); cerebellar granular layer maturation (1)
